# 17404395-TableS1a

Organism: Homo sapiens
Source: Harmonizome dataset GeneSigDB Published Gene Signatures
Set type: PubMedID
Association: gene-PubMedID associations by PubMedID of publication reporting gene signature
Measurement: association by data aggregation

Genes (19):
AHR, ANGPTL4, ANXA11, ARHGEF11, ARPC1A, DDX3X, ERF, FHIT, GADD45B, IFI27, JUNB, KLF6, MYC, PCK1, RCAN1, TAF9, TNFRSF10D, TTYH1, ZFP36L1

Study: PMID:17404395
Link: http://genesigdb.org/genesigdb/signaturedetail.jsp?signatureId=17404395-TableS1a
